# Endothelial cell, Brain

Organism: Homo sapiens
Source: CellMarker 2.0
Tissue: Brain
Condition: normal

Marker genes (32):
- A2M (alpha-2-macroglobulin): single-cell sequencing (PMID 26060301)
- ABCB1 (ATP binding cassette subfamily B member 1): experiment (PMID 30214039)
- ABCC1 (ATP binding cassette subfamily C member 1 (ABCC1 blood group)): experiment (PMID 30214039)
- ABCG2 (ATP binding cassette subfamily G member 2 (JR blood group)): experiment (PMID 30214039)
- ADGRL4 (adhesion G protein-coupled receptor L4): experiment (PMID 30867424)
- APOLD1 (apolipoprotein L domain containing 1): single-cell sequencing (PMID 26060301)
- CD34 (CD34 molecule): experiment (PMID 31693905, 32961131)
- CDH5 (cadherin 5): experiment (PMID 30214039, 32961131)
- CLDN5 (claudin 5): experiment (PMID 30867424, 31768052, 32341540, 32961131, 33432193, 33609158, 34019156, 34390642); review (PMID 34919646)
- CLEC14A (C-type lectin domain containing 14A): experiment (PMID 31693905)
- DCN (decorin): experiment (PMID 33230203)
- ERG (ETS transcription factor ERG): experiment (PMID 32961131, 34459315)
- ETS1 (ETS proto-oncogene 1, transcription factor): experiment (PMID 35000600)
- FLT1 (fms related receptor tyrosine kinase 1): experiment (PMID 31042697, 31768052, 33432193, 34281603); review (PMID 32976581, 35236372); single-cell sequencing (PMID 26060301)
- FOXP1 (forkhead box P1): experiment (PMID 34459315)
- GFRB: review (PMID 34919646)
- ICAM1 (intercellular adhesion molecule 1): experiment (PMID 30214039)
- IFITM: experiment (PMID 30214039)
- ITM2A (integral membrane protein 2A): experiment (PMID 30867424)
- lectin: experiment (PMID 34459315)
- LEF1 (lymphoid enhancer binding factor 1): experiment (PMID 34459315)
- MCL1 (MCL1 apoptosis regulator, BCL2 family member): experiment (PMID 35000600)
- OCLN (occludin): experiment (PMID 30214039)
- PECAM1 (platelet and endothelial cell adhesion molecule 1): reported as CD31; experiment (PMID 14579932, 16141364, 30764830, 31796114, 32961131, 34390642, 34459315)
- PK-6102: experiment (PMID 34340718)
- PRKCH (protein kinase C eta): experiment (PMID 35000600)
- TM4SF1 (transmembrane 4 L six family member 1): single-cell sequencing (PMID 26060301)
- VCAM1 (vascular cell adhesion molecule 1): reported as CD106; experiment (PMID 14579932, 30214039)
- VE-cadherin: experiment (PMID 16141364)
- von Willebrand factor: experiment (PMID 12777073, 16141364)
- VTN (vitronectin): experiment (PMID 32341540)
- VWF (von Willebrand factor): experiment (PMID 31693905)

Cell Ontology: CL:0000115
Papers: Influence of VEGF-R2 inhibition on MMP secretion and motility of microvascular human cerebral endothelial cells (HCEC). Journal of neuro-oncology 2003 (PMID 12777073) | Activated porcine embryonic brain endothelial cells induce a proliferative human T-lymphocyte response. Cell transplantation 2003 (PMID 14579932) | Blood-brain barrier-specific properties of a human adult brain endothelial cell line. FASEB journal : official publication of the Federation of American Societies for 2005 (PMID 16141364) | A survey of human brain transcriptome diversity at the single cell level. Proceedings of the National Academy of Sciences of the United States of America 2015 (PMID 26060301) | Increased macrophages and changed brain endothelial cell gene expression in the frontal cortex of people with schizophrenia displaying inflammation. Molecular psychiatry 2019 (PMID 30214039) | More than just inflammation: Ureaplasma species induce apoptosis in human brain microvascular endothelial cells. Journal of neuroinflammation 2019 (PMID 30764830) | Transcriptional profiling of human microglia reveals grey-white matter heterogeneity and multiple sclerosis-associated changes. Nature communications 2019 (PMID 30867424) | Single-cell transcriptomic analysis of Alzheimer's disease. Nature 2019 (PMID 31042697)
